Organism: Rattus norvegicus
Source: Gene Ontology annotations
Aspect: molecular function
Evidence codes: IBA biological aspect of ancestor; IEA electronic annotation; ISO sequence orthology; ISS sequence or structural similarity

Genes annotated directly (4):
- Cops5 (COP9 signalosome subunit 5): enables, IBA
- Otub1 (OTU deubiquitinase, ubiquitin aldehyde binding 1): enables, ISS; ISO
- Senp8 (SUMO peptidase family member, NEDD8 specific): enables, IEA; IBA
- Usp21 (ubiquitin specific peptidase 21): enables, ISS; ISO

Further genes annotated to more specific terms (1):
Uchl3

GO term: deNEDDylase activity
An isopeptidase activity that cleaves NEDD8 from a target protein to which it is conjugated.
Identifier: GO:0019784
Synonyms: NEDD8-specific protease activity
Parent terms: is a ubiquitin-like protein peptidase activity
Child terms with annotated genes: cysteine-type deNEDDylase activity (1)
